Organism: Mus musculus
Source: Alliance of Genome Resources curated wild-type expression
Aspect: anatomical structure

Genes expressed here (93):
- 0610005C13Rik (RIKEN cDNA 0610005C13 gene): (TS23, RNA in situ); (TS25, RNA in situ)
- 4833412E19Rik (RIKEN cDNA 4833412E19 gene): (TS23, RNA in situ)
- Aadac (arylacetamide deacetylase): (TS23, RNA in situ)
- Acaa1b (acetyl-Coenzyme A acyltransferase 1B): (TS23, RNA in situ)
- Ace (angiotensin I converting enzyme): (TS23, RNA in situ)
- Aldh1l1 (aldehyde dehydrogenase 1 family, member L1): (TS23, RNA in situ)
- Apom (apolipoprotein M): (TS23, RNA in situ)
- Aqp11 (aquaporin 11): (TS23, RNA in situ)
- Bdh2 (3-hydroxybutyrate dehydrogenase, type 2): (TS23, RNA in situ)
- C1qtnf3 (C1q and tumor necrosis factor related protein 3): (TS23, RNA in situ)
- C2 (complement C2): (TS23, RNA in situ)
- Ca2 (carbonic anhydrase 2): (TS26, RNA in situ)
- Cdh1 (cadherin 1): (TS26, RNA in situ)
- Cdh6 (cadherin 6): (TS23, RNA in situ)
- Cgref1 (cell growth regulator with EF hand domain 1): (TS23, RNA in situ)
- Cideb (cell death-inducing DNA fragmentation factor, alpha subunit-like effector B): (TS23, RNA in situ)
- Clcn5 (chloride channel, voltage-sensitive 5): (TS26, RNA in situ)
- Cldn8 (claudin 8): (TS23, RNA in situ)
- Clic6 (chloride intracellular channel 6): (TS23, RNA in situ)
- Cpb2 (carboxypeptidase B2): (TS23, RNA in situ)
- Cryl1 (crystallin, lambda 1): (TS23, RNA in situ); (TS25, RNA in situ)
- Dpep1 (dipeptidase 1): (TS23, RNA in situ)
- Elavl1 (ELAV like RNA binding protein 1): (TS23, RNA in situ)
- Emx2 (empty spiracles homeobox 2): (TS23, RNA in situ)
- Entpd5 (ectonucleoside triphosphate diphosphohydrolase 5): (TS23, RNA in situ)
- Esrra (estrogen related receptor, alpha): (TS23, RNA in situ)
- Fbp1 (fructose bisphosphatase 1): (TS23, RNA in situ)
- Fbp2 (fructose bisphosphatase 2): (TS23, RNA in situ)
- Fmo2 (flavin containing monooxygenase 2): (TS23, RNA in situ)
- Foxi1 (forkhead box I1): (TS23, RNA in situ)
- Gk (glycerol kinase): (TS23, RNA in situ)
- Glyctk (glycerate kinase): (TS23, RNA in situ)
- Gm3134 (predicted gene 3134): (TS23, RNA in situ)
- Gpd1 (glycerol-3-phosphate dehydrogenase 1 (soluble)): (TS23, RNA in situ)
- Gpr137b (G protein-coupled receptor 137B): (TS23, RNA in situ)
- Gria4 (glutamate receptor, ionotropic, AMPA4 (alpha 4)): (TS23, RNA in situ)
- Hdc (histidine decarboxylase): (TS23, RNA in situ)
- Hnf1b (HNF1 homeobox B): (TS23, RNA in situ)
- Hnf4a (hepatic nuclear factor 4, alpha): (TS23, RNA in situ)
- Hoxa10 (homeobox A10): (TS23, RNA in situ)
- Id2 (inhibitor of DNA binding 2): (TS23, RNA in situ)
- Irx1 (Iroquois homeobox 1): (TS23, RNA in situ)
- Jag1 (jagged 1): (TS23, RNA in situ)
- Ly6a (lymphocyte antigen 6 family member A): (TS23, RNA in situ)
- Me3 (malic enzyme 3, NADP(+)-dependent, mitochondrial): (TS23, RNA in situ)
- Mogat2 (monoacylglycerol O-acyltransferase 2): (TS23, RNA in situ)
- Myo15b (myosin XVB): (TS23, RNA in situ)
- Napsa (napsin A aspartic peptidase): (TS23, RNA in situ)
- Nat8f1 (N-acetyltransferase 8 (GCN5-related) family member 1): (TS23, RNA in situ)
- Osr2 (odd-skipped related 2): (TS23, RNA in situ)
- Pipox (pipecolic acid oxidase): (TS23, RNA in situ)
- Plau (plasminogen activator, urokinase): (TS26, RNA in situ)
- Pou3f3 (POU domain, class 3, transcription factor 3): (TS23, RNA in situ)
- Prodh2 (proline dehydrogenase (oxidase) 2): (TS23, RNA in situ)
- Pter (phosphotriesterase related): (TS23, RNA in situ)
- Rdh16f2 (RDH16 family member 2): (TS23, RNA in situ)
- S100g (S100 calcium binding protein G): (TS23, RNA in situ); (TS27, RNA in situ)
- S1pr3 (sphingosine-1-phosphate receptor 3): (TS23, RNA in situ)
- Sall1 (spalt like transcription factor 1): (TS23, RNA in situ)
- Sema5a (sema domain, seven thrombospondin repeats (type 1 and type 1-like), transmembrane domain (TM) and short cytoplasmic domain, (semaphorin) 5A): (TS23, RNA in situ)
- Serpina10 (serine (or cysteine) peptidase inhibitor, clade A (alpha-1 antiproteinase, antitrypsin), member 10): (TS23, RNA in situ)
- Sigirr (single immunoglobulin and toll-interleukin 1 receptor (TIR) domain): (TS23, RNA in situ)
- Slc12a1 (solute carrier family 12, member 1): (TS23, RNA in situ)
- Slc12a8 (solute carrier family 12 (potassium/chloride transporters), member 8): (TS26, RNA in situ)
- Slc16a12 (solute carrier family 16 (monocarboxylic acid transporters), member 12): (TS26, RNA in situ)
- Slc18a1 (solute carrier family 18 (vesicular monoamine), member 1): (TS23, RNA in situ)
- Slc22a6 (solute carrier family 22 (organic anion transporter), member 6): (TS23, RNA in situ)
- Slc23a1 (solute carrier family 23 (nucleobase transporters), member 1): (TS23, RNA in situ)
- Slc27a2 (solute carrier family 27 (fatty acid transporter), member 2): (TS23, RNA in situ)
- Slc32a1 (solute carrier family 32 (GABA vesicular transporter), member 1): (TS23, RNA in situ)
- Slc3a1 (solute carrier family 3, member 1): (TS23, RNA in situ)
- Slc52a3 (solute carrier protein family 52, member 3): (TS23, RNA in situ)
- Slc60a2a (solute carrier family 60 member 2A): (TS23, RNA in situ)
- Slc6a13 (solute carrier family 6 (neurotransmitter transporter, GABA), member 13): (TS23, RNA in situ)
- Slc6a20b (solute carrier family 6 (neurotransmitter transporter), member 20B): (TS23, RNA in situ)
- Sord (sorbitol dehydrogenase): (TS23, RNA in situ)
- Spp1 (secreted phosphoprotein 1): (TS23, RNA in situ)
- Spp2 (secreted phosphoprotein 2): (TS23, RNA in situ)
- Sult1d1 (sulfotransferase family 1D, member 1): (TS23, RNA in situ)
- Susd2 (sushi domain containing 2): (TS23, RNA in situ)
- Susd3 (sushi domain containing 3): (TS23, RNA in situ)
- Tcn2 (transcobalamin 2): (TS23, RNA in situ)
- Tesc (tescalcin): (TS23, RNA in situ)
- Tfap2b (transcription factor AP-2 beta): (TS23, RNA in situ)
- Tmem72 (transmembrane protein 72): (TS23, RNA in situ)
- Tmt1b (thiol methyltransferase 1B): (TS23, RNA in situ)
- Ttc36 (tetratricopeptide repeat domain 36): (TS23, RNA in situ)
- Ttr (transthyretin): (TS23, RNA in situ)
- Ugt2b37 (UDP glucuronosyltransferase 2 family, polypeptide B37): (TS23, RNA in situ)
- Umod (uromodulin): (TS23, RNA in situ)
- Unc5cl (unc-5 family C-terminal like): (TS23, RNA in situ)
- Vdr (vitamin D (1,25-dihydroxyvitamin D3) receptor): (TS23, RNA in situ)
- Wfdc2 (WAP four-disulfide core domain 2): (TS23, RNA in situ)

Further genes annotated to more specific terms (6):
- Scnn1b (sodium channel, nonvoltage-gated 1 beta)
- Bdkrb1 (bradykinin receptor, beta 1)
- Cyp27b1 (cytochrome P450, family 27, subfamily b, polypeptide 1)
- Pax8 (paired box 8)
- Gcnt1 (glucosaminyl (N-acetyl) transferase 1, core 2)
- Hapln1 (hyaluronan and proteoglycan link protein 1)

Structure: cortical renal tubule of maturing nephron group
Identifier: EMAPA:31570
Parent terms: part of cortical renal tubule
Child terms with annotated genes: early distal tubule of maturing nephron (64); renal connecting tubule of maturing nephron (8); early proximal tubule of maturing nephron (70)
